Retigabine
Homo sapiens, DSigDB

Evidence: approved drug, ChEMBL activity

Targets (2):
- KCNQ3 (potassium voltage-gated channel subfamily Q member 3)
- KCNQ2 (potassium voltage-gated channel subfamily Q member 2): Activity 0.0 Unspecified
